Relations of Homo sapiens JDP2 in MSigDB transcription factor motif sets, through Pathway Commons

JDP2 has its expression controlled by CBFA2T2; CBFA2T3; GTF2A1; GTF2A2; LEF1; LHX3; NF1; NFE2L1; NR3C1; PAX4; RUNX1; VSX1.